Structure: caudal hypothalamic zone
Species: Danio rerio
Database: Alliance of Genome Resources curated wild-type expression
Description: Multi-tissue structure which forms most of the median tuberal portion of the hypothalamus. From Neuroanatomy of the Zebrafish Brain.
Identifier: ZFA:0000634
Synonyms: hypothalamus pars tuberalis ; tuberal hypothalamus
Parent terms: is a anatomical entity; is a multi-tissue structure; part of median tuberal portion
Child terms with annotated genes: caudal periventricular hypothalamus (82)
Aspect: zebrafish anatomy

Genes expressed here (18):
- arxa (aristaless related homeobox a): (Hatching:Long-pec, RNA in situ) PMID:26337422
- crhb (corticotropin releasing hormone b): (Larval:Day 5, RNA in situ) PMID:28334933; (Hatching:Long-pec, RNA in situ) PMID:28334933
- dre-mir-153a (microRNA 153a): (Larval:Day 5, RNA in situ) PMID:17711588
- hcrt (hypocretin neuropeptide precursor): (Larval:Day 5, RNA in situ) PMID:27539857
- hdc (histidine decarboxylase): (Larval:Day 6, RNA in situ) PMID:21885652; (Larval:Day 5, RNA in situ) PMID:27539857; 2 more
- her15.1 (hairy and enhancer of split-related 15, tandem duplicate 1): (Larval:Protruding-mouth, RNA in situ) PMID:21688347
- her4.2 (hairy-related 4, tandem duplicate 2): (Larval:Protruding-mouth, RNA in situ) PMID:21688347
- kiss2 (kisspeptin 2): (Adult, RNA in situ) PMID:21325050
- nkx2-1 (NK2 homeobox 1): (Pharyngula:Prim-5, RNA in situ) PMID:27317806
- nr5a1a (nuclear receptor subfamily 5, group A, member 1a): (Hatching:Long-pec, RNA in situ) PMID:27317806; (Pharyngula:Prim-15, RNA in situ) PMID:27317806
- otpb (orthopedia homeobox b): (Pharyngula:Prim-15, RNA in situ) PMID:27317806; (Hatching:Long-pec, RNA in situ) PMID:27317806; 1 more
- pomca (proopiomelanocortin a): (Hatching:Long-pec, RNA in situ) PMID:27317806
- ptch2 (patched 2): (Pharyngula:Prim-15, RNA in situ) PMID:27317806
- qrfprb (pyroglutamylated RFamide peptide receptor b): (Larval:Day 5, RNA in situ) PMID:26865608
- rax (retina and anterior neural fold homeobox): (Pharyngula:Prim-15, RNA in situ) PMID:27317806; (Hatching:Long-pec, RNA in situ) PMID:27317806
- rxfp3.3b (relaxin family peptide receptor 3.3b): (Larval:Day 4, RNA in situ) PMID:25384467; (Larval:Protruding-mouth, RNA in situ) PMID:25384467
- th (tyrosine hydroxylase): (Larval:Protruding-mouth, RNA in situ) PMID:21148001; (Segmentation:20-25 somites, immunohistochemistry) PMID:21148001; 1 more
- th2 (tyrosine hydroxylase 2): (Larval:Day 5, RNA in situ) PMID:27539857

Further genes annotated to more specific terms (79):
- adcyap1a (adenylate cyclase activating polypeptide 1a)
- adra2a (adrenoceptor alpha 2A)
- angpt1 (angiopoietin 1)
- anos1a (anosmin 1a)
- anos1b (anosmin 1b)
- ar (androgen receptor)
- cdh6 (cadherin 6)
- crhbp (corticotropin releasing hormone binding protein)
- cxcr4a (C-X-C motif chemokine receptor 4a)
- cyp19a1b (cytochrome P450 family 19 subfamily A member 1b)
- ddc (dopa decarboxylase)
- dlx1a (distal-less homeobox 1a)
- dlx2a (distal-less homeobox 2a)
- dlx5a (distal-less homeobox 5a)
- dlx6a (distal-less homeobox 6a)
- dre-mir-221 (microRNA 221)
- fbrs (fibrosin)
- fbrsl1 (fibrosin like 1)
- foxd7 (forkhead box D7)
- gad1b (glutamate decarboxylase 1b)
- gal (galanin and GMAP prepropeptide)
- gfra1a (gdnf family receptor alpha 1a)
- gfra1b (gdnf family receptor alpha 1b)
- ghrl (ghrelin and obestatin prepropeptide)
- ghsra (growth hormone secretagogue receptor a)
- ghsrb (growth hormone secretagogue receptor b)
- gnaq (G protein subunit alpha q)
- gnrh3 (gonadotropin-releasing hormone 3)
- gper1 (G protein-coupled estrogen receptor 1)
- grid2 (glutamate ionotropic receptor delta type subunit 2)
- grm1a (glutamate metabotropic receptor 1a)
- grm1b (glutamate metabotropic receptor 1b)
- grm5a (glutamate metabotropic receptor 5a)
- grm5b (glutamate metabotropic receptor 5b)
- grm8a (glutamate metabotropic receptor 8a)
- grm8b (glutamate metabotropic receptor 8b)
- hcrtr2 (hypocretin receptor 2)
- hrh3 (histamine receptor H3)
- htr1ab (5-hydroxytryptamine receptor 1A b)
- id1 (inhibitor of DNA binding 1, HLH protein)
- id2a (inhibitor of DNA binding 2a)
- id3 (inhibitor of DNA binding 3)
- id4 (inhibitor of DNA binding 4)
- kcnk10a (potassium two pore domain channel subfamily K member 10a)
- kiss1ra (KISS1 receptor a)
- lepr (leptin receptor)
- mchr1a (melanin-concentrating hormone receptor 1a)
- mdka (midkine a)
- mir92b (microRNA 92b)
- ncam1a (neural cell adhesion molecule 1a)
- nos1 (nitric oxide synthase 1 (neuronal))
- nptx2a (neuronal pentraxin 2a)
- npvf (neuropeptide VF precursor)
- npy (neuropeptide Y)
- nts (neurotensin)
- ntsr1 (neurotensin receptor 1 (high affinity))
- otpa (orthopedia homeobox a)
- pcdh17 (protocadherin 17)
- pcdh19 (protocadherin 19)
- pgr (progesterone receptor)
- pmchl (pro-melanin-concentrating hormone, like)
- prok2 (prokineticin 2)
- roraa (RAR-related orphan receptor A, paralog a)
- septin3 (septin 3)
- septin5a (septin 5a)
- septin5b (septin 5b)
- septin8a (septin 8a)
- septin8b (septin 8b)
- setd5 (SET domain containing 5)
- slc17a6a (solute carrier family 17 member 6a)
- slc6a3 (solute carrier family 6 member 3)
- slc6a4b (solute carrier family 6 member 4b)
- smim20 (small integral membrane protein 20)
- st8sia2 (ST8 alpha-N-acetyl-neuraminide alpha-2,8-sialyltransferase 2)
- tac1 (tachykinin precursor 1)
- tac3a (tachykinin precursor 3a)
- tafa2
- xgb (x globin)
- zbtb18 (zinc finger and BTB domain containing 18)
